SP in lateral temporal-occipital cortex
Homo sapiens, Harmonizome dataset Allen Brain Atlas Prenatal Human Brain Tissue Gene Expression Profiles

Set type: tissue
Association: gene-tissue associations by differential expression of gene across tissues
Measurement: gene expression by microarray

High expression (776):
XIRP1, GPRIN3, TTLL11, SAA4, LRCH1, MUCL1, MEX3C, SRPRB, OR6N1, GALNT13, KIR3DL1, PDE12, OR6C75, RAD51AP2, LINC00602, SIK1, PLA2G4E, API5, USP6NL, GPR31, IDO2, SCYL1, MRPL40, ALX4, PDZD2,
PCYOX1L, ZNF526, PARVB, STT3B, ZNF808, EHD3, HIVEP3, KIR2DL1, FAM153B, ZNF793, APOA5, LOC100132240, PPARD, CSF2RB, SOWAHB, PLCL2, TTLL2, ZMYM6, PROKR2, ADCY5, LOC388242, OR5K4, HIGD1C, LGALSL, LRRC37B,
PLEKHH2, MED26, SIGLEC7, MCHR2-AS1, APAF1, CLECL1, TMEM38B, RBPJ, EHMT1, ZDHHC17, FAM171B, PEX3, MTRR, OR5A1, NAB1, RORC, WNT7B, OSBPL10, DPY19L2P3, ADAD2, ANKRD34A, SRPK1, BCOR, ARL17A, HTR3B,
ZNF883, TMPRSS13, NLGN1, FAM86C2P, CDH3, PHACTR3, ARHGAP19, VRK2, LGALS4, SGMS1, CYLC1, HIVEP1, LYRM7, KDM6A, AHR, MUC16, ZBTB6, PITX1, ZNF236, RXFP3, STS, DND1P2, TMEM68, COX7A1, LOC646976,
MTX3, NXPH3, ADAT2, SLC38A1, STARD13, FRMD8, CSGALNACT1, NPAS2, FANCL, RBPJP6, ATP2A3, TTC23L, ZNF542P, ADIPOR2, B3GNT2, NHSL2, ATRNL1, LINC00668, PKP4, LRRC8D, LINC00475, PPP1R27, PCDHGA3, SLC38A2, SH2D7,
ALKBH8, COMMD2, CCL20, CCDC148, ANKRD13C, CCDC83, CLDN23, CDKN2AIP, KIT, ATXN10, BEX2, ADTRP, NCR2, TP53I11, USP43, GPR37, TRIM38, TRIM50, MICAL2, B4GALT7, PARGP1, EFCAB13, UBL4B, LINC01530, CTAGE15,
CFAP100, DIMT1, TSPAN16, TMEM106B, LINC00921, MTMR8, LEKR1, IL24, PDZD8, CCT8, CLEC9A, LCOR, GALNT12, GSTA1, MBLAC2, TRIQK, ZNF146, LOC642943, ETV6, SRPK2, ZNF267, SLC6A18, TM9SF3, CLVS1, STAC2,
REL, IGF2BP1, CPSF6, GRIK3, ANKRD18DP, TGFB1, CIDEA, CSRNP1, RNF6, OCA2, RPL36A, ABRAXAS2, UNKL, XPR1, MNDA, MBD3, FAM3C, FCHO2, KCNK12, FAM153A, ANXA9, LIPI, BTNL8, RUFY4, SIGLEC14,
CCDC82, PER2, TMEM168, HRC, FCAMR, KCNK1, JAKMIP3, FERRY3, SPATA25, NPR3, BPNT2, PDS5B, TFF1, STAMBPL1, LINC00593, MS4A12, TRPM3, TSPY1, ZDHHC20, RGS1, CABP1, PRUNE1, FCRL2, NXPE1, KTN1-AS1,
MAP4K3, TNNI2, SFXN3, SCO1, HAS3, PAPPA, NMT2, CCDC81, TRIM23, NCAPG, SAP130, OR7D2, TGM6, RAET1E, ART3, SORCS1, RPL39, CIPC, EID3, SLC5A8, BCAR4, FGL1, KLHL32, LSM5, CTTNBP2,
MATR3, XIST, ZDHHC22, IFI35, HERC3, KLRF1, NIN, CYP24A1, GFOD3P, ARHGAP30, CTU1, DBR1, ASAH2, PPM1B, SOCS6, TRAPPC6B, ITLN2, COL11A2, FGF18, OSBPL6, RFLNB, AGAP1, FBXL17, ANKS1B, MGC12916,
ZNF350, RNASE2, ZNF137P, SIRT1, NOP14-AS1, TAS2R43, PIK3CB, STUM, RNF125, SH3GL1, CYP2U1, RAPGEFL1, KPNA5, SERPINA4, A4GNT, RASGRP4, PRELID3A, CTDSPL2, RRM2, WNT1, TAS2R30, KLK11, ZNF732, KCTD12, SPIN3,
LOC338667, SOX10, EPB41L4A, MTO1, TMEM144, SEL1L3, DPH6, ARMH3, PRKAR2B, YIPF4, SHISA6, TMEM51-AS1, MYH13, NKX2-1, TNRC6C, SLC13A1, COLQ, GALC, MS4A13, IL18RAP, FBXO30, ATP2C2, ITPK1, TTC33, SUN1,
FBXW12, RBBP5, OR2A2, HTR2B, LINC00242, GARNL3, COMMD8, LYNX1, NRBF2, TSPAN2, PRRG2, IL34, TMEM161B, CREBZF, TLE4, MEGF11, DNAH6, DPY19L2, PMS1, KRT12, BACE2, PELI1, CDC40, PCSK5, AEBP2,
MTMR1, OSBPL3, PM20D1, ZNF485, KRT76, PCDHB10, TRAPPC2, LCN9, ANKRD40, ZNF41, MFSD6, IFNLR1, BIN3-IT1, CCDC186, KRT83, GPBAR1, CBFB, KATNBL1, IL6, EFL1, TRADD, AICDA, STIM2, ZIM2, SEPTIN4,
LDAF1, TTLL10, UBE2B, ZFP37, NKX2-8, RBM45, ITSN1, COL16A1, NUCB1, TEX2, CDH1, COG3, TMEM178A, P2RY6, RB1CC1, MMP12, AVPR1A, CRLF2, PLPPR1, CRACR2A, ZNF182, WDR26, HAPLN3, EXOC8, ATP2B2,
OR1L6, ANKRA2, GBP1, NOTUM, DNAAF3, GPD2, WDR97, POU5F1, ZNF778, KLHL5, OR10G9, OSGIN2, CLCN4, SHTN1, TRAPPC8, UROD, C16orf78, MEIOC, WASF3, INPP4A, KCNN2, DKK1, RPRML, HS3ST3B1, TIGD2,
ALPI, LRRC31, VLDLR-AS1, MIR4453HG, SAMHD1, TBC1D25, ZNF248, LOC100294391, ZYX, PLEKHH1, HACD2, PPT1, ACTL8, PPP1R15B, TASOR, SNAI3, ATG2B, FCMR, LAT2, ZNF555, STYX, CLDN4, UBA6, FASTKD2, CNOT11,
TEX14, ADGRB3, REV1, BET1L, AFTPH, FRMD3, SFMBT1, BCAR3, WDR5B, IMPG2, FEM1B, HS3ST4, RAB3D, TPTE2P6, ZFY, GAGE6, MMAA, RBM12B, ZNF546, LINC00652, CD274, CLEC10A, FAM181B, RGS18, BTBD1,
AMZ1, FMN2, TIGD7, ABCC5, NCEH1, OR2T27, MTMR6, TLR4, PTPRC, SLC35A1, WASF1, LRRC1, SYCP2L, ABHD18, MTREX, MYH2, TPT1P4, TPK1, MMGT1, SULT1C2, G3BP2, RUNX1-IT1, CEP78, DHX34, TAS2R39,
AZU1, RPH3AL, CPN1, LAP3, LRRC55, LRIF1, FAM81A, BAIAP2, CHRM4, TET3, ZCCHC7, KLF3-AS1, MPHOSPH10, NOBOX, ENTPD1, PTF1A, GPD1L, LCLAT1, SLC35G1, HCRTR2, LMO7DN, ZNF473, SPOP, ZNF326, KCNE2,
LRPPRC, GPR22, CCDC171, ULK3, HPS4, TMEM214, CHM, DPP10, SPANXN5, CYB5R4, KDSR, LOC284441, CCDC144A, VPS50, CYP11B2, NDFIP1, IGFBP3, LIN7C, NFKB2, ARRDC4, GSTA2, SAMD4B, ANGPTL5, KCTD3, MBTD1,
BIRC6, MATN1, PRR15, FAT4, RAD23B, CLCNKA, EDEM3, ZNF594, DCLRE1B, PTEN, TMC4, GPR34, GNAL, LOC100129831, ACBD3, AGGF1, NT5DC1, PLEKHG5, SMCO4, KRABD3, BCAP29, UBXN6, TLK1, TARBP1, JCHAIN,
NECAB1, LRRC19, SPACA1, UTP14C, ABI3BP, PRPF39, POLR3F, GAGE12J, SOX5, CCPG1, SYT6, LPCAT3, CFHR5, MRC2, PAGE2B, ADRA2A, ARID4B, CTXN3, CEP290, MLIP, CCDC69, THAP1, PITPNM2, OMG, HDGFL3,
MSTO1, CTR9, SEL1L, TSPAN1, PSMC6, ITGA9, KIAA1217, FBXW7, BTBD8, EXTL1, DOP1A, SLPI, LINC00029, TAF1A, ZUP1, PRICKLE2, ZNF527, WFDC11, ZNF14, CHI3L2, ZNF606, SLC71A2, BICDL2, MARK1, PUM2,
SLC35A5, JMY, USP32P2, POLG2, KBTBD6, MAGEA8, MDM2, ZNF250, ZNF70, NFYA, KCTD13, TMEM182, MGAT4A, NCF4, LOC100130700, LOC387820, SNX4, SPIN2A, MAP3K21, MAP2K5, MYL4, GFOD1, CPA6, IER3IP1, CUL3,
TRIP11, SLC35F6, KLHL41, OR2Z1, CD1D, CAMK4, PALS2, NXPE2, UGT2A3, CTSG, SSBP3, LOC100130987, DIP2A, CATSPERD, CD47, DPP4, SFXN1, SSH1, GPR173, NEXMIF, NRIP1, TMEFF1, TAF1D, SMARCA2, UBR3,
FXYD6, GRIK5, PRRC1, KCNJ12, SEMA3E, FAM151B, ANGPTL8, DMRT2, UGT2B11, MUSK, MIER1, CUL7, RPS6, MPEG1, NORAD, WSCD2, VSIG4, PRICKLE1, C3orf49, GVINP1, CCDC146, SUDS3, TET1, PDCD4, SPOCK1,
WNT9B, KIDINS220, ZNF713, BCL10, PRR32, C1GALT1, PTPN4, CMTM8, P2RX7, OPA1, LYRM1, MAPK1IP1L, CAMSAP2, FAM135A, SBF2, FOXI2, RYR3, ENSA, MYO18A, THADA, CXCR1, ZBTB21, MAML2, CPB1, TBC1D12,
KRTAP19-4, TREML2, CSTL1, PPIL6, SKIC3, ADORA1, SIRPA, TMT1B, HSF2BP, WRNIP1, KCNT1, TMC8, DKFZP586I1420, ZRANB2, FPR2, CWC22, AUH, TRAK2, NAV3, OLR1, MAPK9, RIPOR2, IL18BP, LIPN, VN1R10P,
TMEM171, TSHZ3, SHPRH, VPS26A, CRYM, TOMM20, MFAP3, GTF2H3, SLC11A2, PYHIN1, CDH2, PLEKHN1, KIF20B, VAPA, CHTF8, MAGEA2, CPLX3, LINC01205, ITGB3, ARHGAP20, XPA, MAL2, EPG5, ATP8A1, ARHGAP44,
EML6

Low expression (629):
PHYH, LOC100133091, UBE2F, C17orf67, NFKBIB, CDC42EP4, MINAR2, ARSA, PPIP5K1, ABCD1, PRPF4, ACTN1, KLF17, CRYAA, SMCO3, TIPE3, SPESP1, GPRC5B, DNAJC4, WWOX, SLAMF1, ANKRD29, TLR10, LOC554206, CHMP6,
TBC1D2B, LOC729603, ZNF790, FBXL9P, MSRB2, IQCK, TNFSF15, LOC100272217, TRAM2-AS1, ANXA2P3, CITED1, KRABD5, BEST2, SPOUT1, PODN, C7, BOLA2, SEPTIN6, DDX11, ALDH2, OR4A16, HPD, ENPP2, JAK1, DNM1P46,
SLC25A15, APOA1, HLA-L, DKKL1, MYOM1, PCNT, BORCS8, SPAG8, CFAP161, FLVCR1-DT, ZDHHC5, TTPA, TTLL13, NIBAN3, PDILT, CLRN3, OR6K3, POLR3C, UGT2A1, RDH12, ODAD4, MDK, MORN1, GGACT, CPSF4,
XIAP, RBM27, ARSD, ZNF101, SLC26A1, PABPC1P2, WDR38, HDHD5-AS1, AKR7L, EREG, SCLY, PCCA, AKR7A2, ADAM2, PGP, NOG, SRA1, ARFRP1, PCP2, FAM182A, GLTP, FOXN1, REM2, ONECUT2, OR9G4,
OR51A7, ABT1, SNX11, LRRC69, KRTAP21-2, FAAP20, TRIM41, LMF1, CD59, MTHFD2L, HAPSTR1, NFATC4, SLA2, MUSTN1, JHY, RGPD8, USHBP1, SEPHS1P4, LOC254028, SIRT3, SPATA46, MYRF, KAZALD1, FAM86B1, CCDC86,
UCMA, CRNN, AFF1, MAT1A, FAM90A1, GML, HCG22, FOXD2, CT47A3, AQP4-AS1, HES5, NKAPP1, GXYLT2, BAAT, CAPN2, MROH7, CRTAM, OR51T1, ULK4, PIAS3, GLYAT, PPP1R13L, LINC01559, CAPN8, TNP2,
FKBP8, MAP4, FARP1, CCDC158, APEH, ENPP7, MAPKAPK5, SERF2, OR8U9, IPO9, SMYD2, HMCES, OR52N2, ACAD11, AKR7A3, MOV10L1, FLII, DNAAF5, OR1A1, IRAK1BP1, CATSPER2, DDX20, PSMB11, WFIKKN2, UBE4B,
CAPS2, LILRA4, PYCR2, GPATCH2, KRTAP5-5, LINC00900, SMIM22, OR52W1, VAT1, TIGD4, GCDH, HES4, GABRB2, ARID5B, KNOP1, ZHX3, HMGXB3, NFATC2IP, FAM86B3P, FLJ25758, TNFSF9, CDC42SE1, SERPINC1, NME6, RFT1,
LOC729088, SGTB, AKR1B10P1, GLMP, VSIG10L, TRIM64B, F9, ANK2, NEFH, NUBPL, NSD3, RUSC1-AS1, UBIAD1, NECTIN2, PNKD, TMEM140, CYP3A7, ATG7, MDGA1, C14orf119, C16orf86, RPS6KA4, COL4A5, TRMT61A, RETREG2,
POTEA, PLEKHJ1, OR8B8, KANK2, PRR13P3, MCM8, LINC00999, SLC9B1P1, CLEC18B, TMEM62, OR8U1, LOC100132831, DNAJC21, CLDN7, BTRC, CPNE8, LOC389033, ABHD4, PTGDR2, POFUT4, MSANTD2, NABP2, CHN2, SLC3A2, PSKH1,
TCP11L1, TSPAN32, ANKHD1-EIF4EBP3, ACTR8, PABPC5, TACO1, ATP6AP1L, MICA, NPC1, TCF21, UBE2S, SDHAF1, TRIM60, ZIC2, H3Y1, SPACA7, FADS2, PRSS55, ZNF354C, ZNF76, CYREN, ECI2, NUDT22, ERCC2, PGM1,
FIGNL2, TMCO6, APOOL, STX4, SLC9B1, THOP1, TBATA, HGSNAT, KRT9, CCM2, CXXC4, ZNF576, STAB2, UBE2L3, ARL4C, RGS21, MIMS2, BTBD19, ARNT2, USF1, MDS2, PDSS1, ESRP1, RMDN3, BLMH,
CHD1L, TAF7L, DDX51, MED15, VPS13B, AKR7A2P1, AOPEP, MYCBPAP, LCE2B, G0S2, EPHB4, ACTN3, FAM3A, TNFSF11, LCA5L, TRAPPC14, METTL2B, ENO3, MIR646HG, C3orf85, FUT8, ARVCF, IKBKB, MLXIP, SSU72P1,
OR2H2, MIF, COX4I1, CAPN6, ELP1, NTMT2, FGF14-AS2, FCN1, CBLL2, TSPYL4, PRDM11, RNASE9, PDK3, GPR137C, MYO3A, SLC2A8, NOTCH4, LINC02873, ABCC1, ELK3, CRIM1, NOLC1, BORCS5, C1orf122, CYB561A3,
NLGN4X, LRRC8A, ENC1, WIF1, NAA60, SYCP1, GOLGB1, ENKUR, CBL, TLCD1, FBXO38, BARX1, LOC100131482, OR1C1, VEGFB, FBXL7, KMT5A, HMGB3P27, ATP12A, OR2AG1, GDPD3, GPX3, SPMIP10, LOC339803, SMCR5,
TPI1, SLC25A13, CTSE, ALYREF, MYL6, SLC41A1, NDRG4, ANO2, NEURL3, DBNL, AKR1B1, LOC124685, LINC00954, ODAD1, CIMAP3, FOLH1, LAG3, LENG9, EFCAB12, FAM90A12, CD2, NPAS3, ASB13, RPP38, IFT43,
LRRC32, C10orf55, KRTAP19-1, IL15, BEND7, CATIP, PTPN21, SLC2A7, DCAF5, ZNF846, TOM1, DXO, POLR2D, GATD3, RRP36, PLPBP, SLC9A8, MUC21, LINC02909, SLC35A2, ANKS3, CDK14, LINC00421, LYPD3, ABHD11,
CHST4, REEP2, NPHP1, ADSL, NAT8B, FDPS, GPANK1, UTP20, PEDS1, WDR83OS, FAM20A, LDLR, CTBP2P5, RELB, LOC284648, ESR1, AS3MT, RYK, TAFA4, CYP26C1, MSI1, HIF3A, CAGE1, NAA40, FAXDC2,
LRATD1, PRPH, SLIT2, RHBDL1, CPAP, IL22RA2, CWC25, ZNF343, LOC100287015, TDRP, PAEP, MAPK4, NPY5R, PEX11A, GMNC, TPM1, PLA2G15, ZNF653, SENP2, KCNK6, LRCOL1, ERICH6, ELOVL6, CARD19, FKBP9,
DLGAP2, RAD23A, POC5, KCNA3, ZNF804B, NBAS, PSENEN, C1orf159, VPS16, AEN, ALLC, NEK6, MMP23A, TCL1B, DHRS4L1, POU2AF2, RBM23, JADE3, FRMD5, CFH, ZNF79, PTPRK, NOC4L, SCAND2P, CMYA5,
ZNF765, TUBB4B, CLIC6, FAM223A, LOC729973, ALDOA, RNF183, KRABD1, ZCCHC2, ACR, TCEAL6, METTL25B, REG1CP, CLCN2, MED24, KEAP1, SNCAIP, DFFA, CYP20A1, TMEM95, CCDC167, JPT2, SUOX, TSPAN6, LOC442572,
NKX2-6, OR2L2, CCN4, ASH2L, AQP1, CIB2, SLC16A11, CIMIP2A, CCR7, ATXN1L, CD209, FKBP4, RTCB, FGF9, VCY, PRDM16, MTBP, MTOR, C6orf52, GZMA, TESK2, BRICD5, NKPD1, MYLK2, PGLYRP4,
CYP7B1, OR4D9, INCENP, OR5C1, TMEM196, LEPROT, LIPH, SPAM1, NTNG1, UBE2R2, TNFSF18, EDARADD, NCOR1P1, KLHL36, SHARPIN, ZNF618, ANXA6, SPDYE3, DMP1, CMKLR2, EPS8L1, DNAJB2, LENG1, SYNPO2L, GGTLC1,
PILRA, CDCA8, L3MBTL2, RARB, ZNF280B, IL11RA, SHC2, FBXL19, PPP1R35, DTYMK, ZSCAN5B, CCK, SALL2, DHRS7B, ZSCAN12, CPXM1, HM13, FAM53C, FOSB, ASB15, DBX2, CHCHD5, RASA2, TPD52L2, FABP4,
STK39, PGAM2, FLYWCH1, TP53INP2, H6PD, ACP7, SFRP4, SREK1, TMEM242, EFR3B, PLAAT5, KATNB1, ALDH16A1, NUMBL, PIEZO1, FHL1, TSPAN9, MRPS9, RFTN1, ROM1, ELFN1, TBL3, SYPL1, CALML5, GPX4,
CSRP1, FBXO27, HMGB3P30, EIF3B
